# hsa-miR-30b-5p

Organism: Homo sapiens
Source: DIANA-TarBase v9

Targets supported by CLASH (2):
- POU4F1 (POU class 4 homeobox 1)
- SNRNP200 (small nuclear ribonucleoprotein U5 subunit 200)

Targets supported by Chimeric fragments, HITS-CLIP, PAR-CLIP (1):
ZBTB41

Targets supported by Chimeric fragments, PAR-CLIP (1):
NIN

Targets supported by HITS-CLIP (1367):
AAGAB, AARS1, AASDH, ABCA1, ABCA5, ABCC5, ABCD2, ABCF2, ABCF2-H2BK1, ABCG2, ABL2, ACER3, ACP2, ACP3, ACSL4, ACTR10, ACTR3, ACTR3B, ACVR2B, ADAMTS9, ADCY6, ADCY8, ADCYAP1, ADGRA3, ADGRB2,
ADGRG6, ADGRL3, ADGRV1, ADNP, ADSS2, AFAP1, AFAP1L2, AFF4, AFM, AGFG1, AGO3, AGO4, AHI1, AK5, AKAP6, AKAP9, AKIRIN2, ALB, ALCAM, ALDH18A1, ALDH2, ALDOB, ALG13, AMN1, AMOTL1,
AMOTL2, ANKHD1, ANKRD17, ANKRD40, ANKRD44, ANKRD52, AP1G1, AP2A2, AP2B1, APBA1, APBB2, APMAP, APPBP2, APPL2, AR, ARAP3, ARCN1, ARF4, ARFGEF2, ARHGAP12, ARHGAP19, ARHGAP19-SLIT1, ARHGAP26, ARHGAP29, ARHGAP32,
ARHGAP5, ARHGEF10, ARHGEF12, ARHGEF6, ARID2, ARID4A, ARID4B, ARID5B, ARIH1, ARK2N, ARL2BP, ARL4C, ARMCX6, ARNT2, ARPC5, ARRDC3, ARRDC4, ASAP1, ASAP2, ASB1, ASB3, ASPM, ASXL3, ATAD2, ATAD2B,
ATAT1, ATF1, ATF7IP, ATP10A, ATP11B, ATP2B1, ATP2B2, ATP2C1, ATP6V1A, ATP6V1G1, ATP6V1H, ATR, ATRN, ATRNL1, ATRX, ATXN1, AVL9, AXL, B3GALNT1, B3GALNT2, B3GNT2, BAALC, BABAM1, BAHD1, BBX,
BCAS3, BCL10, BCL11A, BCL11B, BCL2L11, BCL2L2, BCOR, BDKRB2, BDNF, BDP1, BECN1, BEND3, BHLHE40, BICD1, BIRC6, BLMH, BLOC1S5-TXNDC5, BLTP1, BLTP3B, BNIP2, BPTF, BRAF, BRD3, BRIX1, BTAF1,
BTBD7, BTBD9, BTRC, BUB1, BUB3, C11orf68, C14orf119, C2CD5, CABYR, CACNA2D1, CACNB1, CADM2, CADM4, CADPS, CADPS2, CALB2, CAMK2A, CAMK2N1, CAMK2N2, CAMLG, CAMSAP2, CAMTA1, CAPN5, CARS1, CASK,
CCAR1, CCDC117, CCDC50, CCDC90B, CCNF, CCNI, CCNT2, CCNY, CCT5, CCZ1, CDC16, CDC37L1, CDC50A, CDC7, CDC73, CDH10, CDH11, CDH13, CDH2, CDON, CDYL, CEBPZ, CEP120, CEP290, CEP41,
CEP70, CEP76, CEPT1, CERS6, CERT1, CFAP298, CFDP1, CFH, CHCHD7, CHD2, CHKA, CHL1, CHST1, CHST14, CIAO2A, CIT, CLASP2, CLCN4, CLCN5, CLMP, CLPX, CLU, CLVS1, CMC4, CNEP1R1,
CNKSR2, CNNM4, CNRIP1, CNTN1, CNTN4, COL13A1, COL25A1, COL9A3, COPG2, CORO1C, COX15, CP, CPEB3, CPEB4, CREB1, CREB5, CREBL2, CREBRF, CRELD1, CRKL, CRY2, CRYZ, CSE1L, CSMD1, CSRNP3,
CTHRC1, CTNNA2, CTSB, CTTN, CUL2, CUL7, CYB561, CYFIP1, CYP51A1, CYRIA, CYYR1, DAAM1, DBF4, DBN1, DCAF12, DCAF17, DCAF5, DCAF6, DCLRE1A, DCP1A, DCTN2, DCTN4, DCUN1D4, DCUN1D5, DDX21,
DDX46, DDX6, DENND11, DENND4A, DENND4C, DENND5B, DERL2, DGKE, DGKH, DGKZ, DHPS, DHX15, DHX16, DHX30, DHX36, DHX38, DHX40, DHX9, DIAPH3, DIP2B, DIP2C, DIXDC1, DLC1, DLG1, DLG2,
DLG5, DLGAP4, DLL4, DNAH6, DNAH7, DNAJC21, DNAJC25-GNG10, DNAJC6, DNM1L, DNM2, DNMBP, DNMT3A, DOCK10, DOCK4, DOCK7, DOCK9, DOLK, DPY19L1, DPY19L3, DPYD, DPYSL2, DSCAM, DSTN, DSTYK, DUSP11,
DUSP16, DUSP7, DYNC1LI1, DYNC2H1, DYRK1A, DZIP3, E2F3, E2F8, EAF1, EBF3, EDEM3, EDIL3, EDNRA, EEIG1, EFNB2, EFR3A, EGFR, EGR3, EIF2B1, ELK3, ELL, ELL2, ELMO1, ELMOD1, ELMOD2,
EMP1, ENC1, ENOX2, ENPP1, ENSG00000203546, ENSG00000256206, ENSG00000258677, ENSG00000266086, ENSG00000266728, ENSG00000268173, ENSG00000269307, ENSG00000273217, ENSG00000283321, ENSG00000283761, ENSG00000284057, ENSG00000284431, ENSG00000285130, ENSG00000285542, ENSG00000285589, ENSG00000285816, ENSG00000285901, ENSG00000285932, ENSG00000288258, ENSG00000288550, ENSG00000288564,
ENSG00000288674, ENSG00000289027, ENSG00000289697, ENTPD5, EPB41, EPB41L4B, EPC1, EPC2, EPHB2, EPOP, EPRS1, ERCC6, ERG, ERMN, ERMP1, ESCO1, ESF1, ETV6, EVI5, EWSR1, EXOC6, EXOC6B, EXOC8, FAAP100, FADS2,
FAM120B, FAM131A, FAM133B, FAM135A, FAM13C, FAM199X, FAM204A, FAM20C, FAM219A, FAM234B, FANCA, FASTKD1, FAT3, FAT4, FAXC, FBLL1, FBXL16, FBXL20, FBXO11, FBXO16, FBXO21, FBXW11, FBXW7, FERMT2, FEZ2,
FGF12, FGF9, FGL2, FH, FHOD3, FKBP9, FLVCR1, FMNL2, FN1, FNDC3A, FNIP1, FOCAD, FOSL2, FOXD1, FOXO3, FOXO3B, FOXP1, FOXP2, FREM2, FRRS1L, FRS2, FRY, FRYL, FST, FTCDNL1,
FUBP1, FUBP3, FUCA1, FUNDC1, FYRD1, G2E3, GAB1, GABBR2, GABRB3, GALNT17, GALNT3, GALNT4, GALNT7, GAN, GARNL3, GARRE1, GDAP2, GEMIN4, GFOD1, GHITM, GIGYF2, GJB6, GLCE, GLG1, GLI2,
GLUD1, GMEB1, GMFB, GNAO1, GNAQ, GNB4, GNG10, GNG12, GNPTAB, GNS, GOLGA1, GORAB, GPATCH2, GPATCH8, GPD1L, GPNMB, GPR107, GPR137C, GPR150, GPR37L1, GPRASP2, GPRC5B, GPRIN1, GPX3, GRB10,
GRHL2, GRIA3, GRIN2B, GRIN2D, GRM3, GRM5, GSAP, GSTCD, GTF2A1, GTF2B, GTF2H1, GUCY1A1, H2BC18, H2BC8, H3-5, H6PD, HADH, HAS2, HASPIN, HCFC2, HDAC5, HDGFL3, HDLBP, HEATR5A, HEATR5B,
HECTD2, HELZ, HERC2, HERC3, HERC5, HIF1A, HIPK1, HIPK3, HIVEP1, HLF, HLTF, HMGA2, HMGB1, HNRNPA3, HNRNPM, HNRNPUL2, HOOK3, HS2ST1, HS3ST5, HSPA1A, HSPH1, HTR1F, HTR3B, HTT, HYCC2,
IAH1, IBTK, ICE2, ID4, IDE, IER5, IFIH1, IFT38, IGF1R, IK, INO80D, INPP4A, INSIG2, IQCB1, IRF2BPL, IRGQ, IRS1, ITGAV, ITGB8, ITPK1, ITPKB, ITPRIPL2, JADE3, JAG2, JAKMIP2,
JARID2, JDP2, JOSD1, JPH4, JPT2, KALRN, KANSL3, KAT6A, KATNAL1, KBTBD11-OT1, KBTBD8, KCND3, KCNJ3, KCNQ5, KCTD10, KCTD16, KCTD20, KCTD3, KCTD5, KCTD8, KDM2A, KDM3A, KDM5B, KHNYN, KIAA1549,
KIDINS220, KIF11, KIF13A, KIF16B, KIF1A, KIF1B, KIF21A, KIF21B, KIF22, KIF3A, KIF3C, KIF5C, KIFAP3, KIT, KLF10, KLF5, KLHDC2, KLHDC4, KLHL1, KLHL13, KLHL2, KLHL24, KLHL5, KMT2A, KNL1,
KNTC1, KSR1, KXD1, LACC1, LAMB1, LAMB2, LAMC1, LAPTM4B, LARGE1, LARP4, LATS1, LATS2, LDLRAP1, LGALS8, LGR4, LHFPL2, LHX1, LIG4, LIMCH1, LIMS1, LMBR1, LMBR1L, LMLN, LMO3, LMX1B,
LNPEP, LNPK, LPP, LRBA, LRCH2, LRIG1, LRIG2, LRP1B, LRRC42, LRRC8B, LRRK2, LRRTM2, LSS, LTN1, LUC7L, LYRM7, LYSMD2, LZIC, MACO1, MACROH2A1, MAD2L1BP, MAGEE1, MAGI1, MALT1, MAN2A1,
MANSC1, MAP1B, MAP2, MAP2K1, MAP3K1, MAP3K21, MAP4K3, MAP4K5, MAPK6, MAPK9, MAPRE2, MAPT, MARCHF4, MARCHF5, MARCHF6, MARCHF7, MARK1, MARK3, MAST2, MAST3, MAST4, MBD6, MBNL2, MBOAT1, MBTPS2,
MCM6, MDN1, ME1, MED12, MED13L, MED14, MED17, MED23, MED31, MET, MEX3B, MFSD11, MFSD2A, MFSD6, MIA-RAB4B, MICAL1, MICU3, MID1IP1, MIER1, MIMS1, MIMS2, MINPP1, MKRN1, MLLT3, MMP16,
MNT, MON2, MOSPD2, MPHOSPH8, MRPS30, MRTFB, MSANTD3-TMEFF1, MSANTD7, MSH6, MTA1, MTCL1, MTMR10, MTX3, MXI1, MYBL1, MYBL2, MYEF2, MYH10, MYH11, MYH14, MYO18A, MYO9A, MYOZ2, MYPN, MZT1,
NAA25, NAA30, NACA, NAP1L5, NBEA, NBR1, NCALD, NCAM1, NCEH1, NCS1, NDUFC2, NECAP1, NEDD4, NEDD8, NEGR1, NELL2, NEMP2, NEO1, NET1, NEURL1B, NFATC3, NFKB1, NIPA1, NIPBL, NKAIN4,
NKTR, NLGN1, NMD3, NOL4L, NOL6, NPEPPS, NR5A2, NR6A1, NREP, NRP1, NRP2, NRXN3, NSD2, NSG1, NSUN3, NT5E, NUAK1, NUFIP2, NUP160, NUP205, NUP37, NUP85, NUP98, NUS1, NYAP2,
OGA, OGFRL1, OLFM3, OSBPL11, OSBPL8, OSGEP, OSTM1, OVOL1, OXR1, P2RY1, P4HA1, PAAF1, PABPC1, PABPC4L, PAM, PAN3, PAPOLG, PAPSS1, PAPSS2, PARP8, PATL1, PAXBP1, PBRM1, PCDH17, PCDH7,
PCDHGC3, PCMTD1, PCSK2, PDCD2L, PDCD4, PDE5A, PDE7B, PDLIM1, PDS5A, PDSS1, PEAK1, PEG10, PERP, PEX5L, PFKM, PGAP1, PGM1, PGM2L1, PHAX, PHC3, PHETA1, PHF20, PHIP, PHLPP2, PIK3CB,
PIK3R1, PIK3R2, PIK3R4, PITPNA, PITPNM2, PITRM1, PLAA, PLAGL1, PLEKHA5, PLIN3, PLOD2, PLS3, PLXNA1, PLXNA2, PNISR, PNN, POGLUT3, POLA2, POLR2D, POLR3E, PPARA, PPARGC1B, PPFIA2, PPID, PPIG,
PPIL3, PPIP5K1, PPIP5K2, PPP1R12A, PPP1R18, PPP2R2D, PPP3CB, PPP4R3A, PPP4R4, PPTC7, PPWD1, PRDM1, PRDM16, PRELID1, PREPL, PREX1, PRICKLE1, PRKAG2, PRKCB, PROSER1, PRP4K, PRPF40A, PRR14L, PRRC2B, PRRT2,
PRRX1, PRTG, PRUNE2, PSMA1, PSME3, PTAFR, PTAR1, PTCD3, PTCH1, PTGES3, PTGR2, PTK7, PTP4A1, PTPDC1, PTPMT1, PTPN11, PTPN12, PTPN14, PTPN4, PTPRA, PTPRD, PTPRM, PTPRR, PTPRZ1, PTTG1,
PUM1, PURG, PXK, PYGB, R3HDM1, RAB11B, RAB11FIP4, RAB22A, RAB32, RAB35, RAB3GAP1, RAB4B, RAB6A, RAB6C, RAB8A, RAB9B, RAD21, RAD54L, RAE1, RAI1, RALBP1, RALGPS1, RAN, RANBP10, RAP2C,
RAPGEF6, RARG, RASA1, RASA2, RASD1, RB1CC1, RBM25, RBMS3, RCAN1, RCOR1, REEP1, RESF1, REV1, REV3L, RFC1, RFTN2, RFX3, RFX6, RGL1, RGPD8, RGS16, RGS2, RHEB, RHOBTB1, RIC1,
RIC3, RIC8B, RIPOR2, RLF, RLIM, RMDN2, RMND5A, RNF103, RNF121, RNF135, RNF157, RNF168, RNF169, RNF175, RNF180, RNF185, RNF19A, RNF2, RNF220, RNMT, RO60, ROBO2, ROCK2, RORA, RORB,
RP2, RPA1, RPAP3, RPGR, RPL34, RPN1, RPS6KA3, RRP15, RSBN1, RSBN1L, RTCA, RTKN, RTN1, RUBCNL, RUNDC3B, RUNX1T1, S100PBP, SACK1B, SACK1F, SALL4, SAMD4A, SAMD8, SAMTOR, SAR1B, SAV1,
SBNO1, SCAPER, SCCPDH, SCML1, SCN2A, SCN3A, SCN8A, SCN9A, SCRN1, SCYL2, SCYL3, SDAD1, SDE2, SEC16A, SEC23IP, SEC24B, SEC24C, SEC24D, SEC63, SELENOI, SELENOT, SEMA6D, SERBP1, SERINC3, SETD2,
SETD3, SEZ6L2, SFXN1, SGCB, SGPP2, SH2B3, SH3PXD2A, SHOC2, SIK3, SIN3B, SKIL, SLC12A5, SLC22A5, SLC24A2, SLC25A13, SLC25A37, SLC25A40, SLC25A43, SLC2A12, SLC35C1, SLC35G2, SLC36A4, SLC38A7, SLC39A12, SLC40A1,
SLC44A1, SLC4A4, SLC4A8, SLC5A3, SLC66A3, SLC6A15, SLC71A1, SLC7A11, SLC9A8, SLF2, SLITRK4, SLK, SMAD1, SMAD2, SMAD4, SMAD7, SMAP1, SMARCA1, SMARCA5, SMARCAD1, SMARCC1, SMARCC2, SMC2, SMG1, SMIM14,
SNAI2, SNAP29, SNAP91, SNAPC1, SNX10, SNX12, SNX16, SNX2, SNX27, SNX29, SNX33, SNX4, SNX6, SOAT1, SOBP, SOCS1, SOCS5, SORBS1, SORBS2, SORT1, SOS2, SOWAHA, SOX11, SP4, SP8,
SPATA2, SPHK1, SPIN4, SPIRE1, SPOPL, SPRED1, SPTAN1, SRD5A1, SREK1, SRGAP3, SRP19, SRP68, SRPK2, SRSF1, SRSF11, SRSF5, SSR3, SSR4, ST18, ST8SIA4, STAC, STAM2, STARD3, STC1, STIP1,
STK38L, STK4, STOX2, STT3A, STT3B, STX2, STX7, STXBP5L, STXBP6, STYX, SUCLA2, SUGT1, SUV39H2, SV2B, SVIL, SYCP2, SYN2, SYNE1, SYNGR3, SYNPO2, SYNPR, SYNRG, SYT14, SYTL5, TAB3,
TAGLN3, TBC1D15, TBC1D23, TBC1D2B, TBK1, TBL1X, TBX3, TCP1, TEAD1, TENM2, TENM3, TEX10, TGFB2, THOC2, THRB, THSD4, TIA1, TIMP3, TLCD4, TLL2, TLN2, TM4SF1, TMCC1, TMED7-TICAM2, TMEFF1,
TMEM121, TMEM121B, TMEM131, TMEM135, TMEM170A, TMEM170B, TMEM47, TMEM87A, TMEM87B, TMOD2, TMTC3, TMX3, TNIK, TNKS, TNS3, TOB1, TOGARAM1, TPI1, TPRG1L, TRA2B, TRAPPC8, TRIM2, TRIM23, TRIM27, TRIM37,
TRIO, TRMT1L, TRNAU1AP, TRPC4AP, TRPS1, TSC22D2, TSNAX, TTC39A, TTC39C, TTC9, TTLL7, TTN, TUBGCP3, TUBGCP5, TUT4, TWSG1, TXNL1, U2AF2, U2SURP, UAP1, UAP1L1, UBAC2, UBE2J1, UBE2W, UBE4B,
UBL5, UBQLN2, UBR1, UBR2, UBR3, UGGT1, UNC50, USP1, USP14, USP24, USP25, USP31, USP32, USP37, USP47, USP48, USP53, USP6NL, USP8, UTP20, UTRN, UTY, VAMP3, VAPB, VAT1L,
VAV3, VCPIP1, VEGFC, VGF, VIP, VIRMA, VLDLR, VPS13A, VPS13B, VPS4B, VPS8, VWA5A, VWF, WAC, WAPL, WASF1, WASHC4, WASHC5, WASL, WDFY3, WDR1, WDR17, WDR33, WDR35, WDR43,
WDR47, WDR5, WDR75, WNK3, WTAP, WWP1, XPOT, XPR1, XRCC6, YEATS2, YES1, YPEL2, YPEL5, YTHDC1, YTHDF2, YWHAE, YY2, ZBED1, ZBED4, ZBTB16, ZBTB20, ZBTB34, ZBTB35, ZBTB44, ZBTB6,
ZBTB7A, ZC2HC1A, ZC3H15, ZC3H6, ZC3HC1, ZDBF2, ZDHHC17, ZDHHC2, ZDHHC21, ZFAND5, ZFAND6, ZFC3H1, ZFP1, ZFP36L2, ZFY, ZFYVE26, ZMAT4, ZMYM4, ZMYM6, ZMYND8, ZNF106, ZNF148, ZNF24, ZNF281, ZNF354C,
ZNF426, ZNF462, ZNF608, ZNF644, ZNF652, ZNF704, ZNF706, ZNF711, ZNF816, ZNF845, ZNF883, ZNRF1, ZRANB3, ZSWIM6, ZSWIM8, ZXDB, ZYX

Targets supported by HITS-CLIP, Luciferase Reporter Assay (1):
- NOTCH1 (notch receptor 1)

Targets supported by HITS-CLIP, Luciferase Reporter Assay, PAR-CLIP (1):
BCL9

Targets supported by HITS-CLIP, PAR-CLIP (423):
CBX3, RC3H2, KRAS, NEDD4L, INTS3, TMED7, YWHAQ, HACE1, NOP58, MMD, PKM, SH3GL1, MIGA2, PRKDC, AGO2, FAM43A, EMC4, ZNF516, PCGF3, LCOR, EML4, MAML1, WDR44, STX16, TNPO1,
ORC2, G3BP2, PPP6R3, S100A10, CDK2, PPP3CA, SAMHD1, MAPK1, CELF1, THBS1, CILK1, DICER1, FNDC3B, SEMA6A, NOTCH2, KLHL29, SNX18, PTPN13, MACF1, GLS, TCF4, EXTL2, ITPR1, DYNC1LI2, MED13,
PIGA, UBFD1, CDK12, CHD1, CABIN1, ZYG11B, RIOK3, KLHL15, REEP3, MLXIP, PTEN, ACACA, RBM8A, SRSF10, PRDM2, CMTR2, TRAPPC14, SLIT2, EED, UBAC1, NR1D2, FAT1, UBE2V2, TRAM1, MAN1A2,
ZC3H12C, SIX4, UBE2K, NF1, TMEM181, DCUN1D3, SSU72, CCDC97, FAM168A, FAM168B, RFX7, FKBP1A, MAP3K7, HIPK2, RPS6KB1, DNAJC13, ZNF532, SEPTIN7, CPSF6, YWHAG, RAB3GAP2, KLHL20, CELF3, UQCRB, PDE7A,
ELAVL1, LIFR, ITGA5, CCDC71L, RANBP6, LRPPRC, TM9SF3, LOC128125822, YTHDF3, PIK3C2B, GNAI2, CCNJ, APLP2, BAZ2B, SENP5, TIGAR, TRIP12, TMED10, NOL11, NCKAP1, FOXN2, ANLN, AMER1, TNRC6C, MARCKS,
CEMIP2, MTMR6, MTDH, MED12L, KIF5B, NAA15, ZDHHC20, RPA2, SF3B1, MYH9, ADO, GPR157, DSEL, BRD4, QKI, SEC14L1, PICALM, EZH2, DCUN1D1, NFIA, BAZ1B, RNF144A, THAP12, DESI2, PSAP,
ZNF507, HECTD1, RPL4, ICMT, CHMP4B, EXOC4, SENP2, ACTN1, ARL5B, NHSL3, KLHL18, FAM91A1, SOX4, RBM26, CD2AP, NOLC1, ANKRA2, YAP1, TTLL12, ENTPD4, LRP6, PPP2R2A, CALM1, RNF138, ZNF746,
TFDP1, TRIM33, PTPRG, AKAP10, RCBTB1, CAPN2, UBN1, DDX24, ATXN10, VKORC1L1, MBNL1, SUZ12, CMAS, TRPM7, PPP2CB, CNOT11, TNRC6B, SCAMP1, SYNE2, KPNA6, MLLT10, ZFHX3, GMEB2, METAP2, ABL1,
ENPP5, RBM12, GALNT2, STIM2, ZBTB18, PHTF2, CSNK1G1, SSX2IP, GTF3C4, ARFGEF1, YWHAZ, TTI1, SEC23A, VAPA, NAPG, PCGF5, KLF9, ZNF827, PRPF8, LAPTM4A, NUCKS1, NT5C3A, CELSR3, SH3RF1, BRWD3,
CNOT9, GXYLT1, CANX, CPSF2, PLEKHA3, CALR, ATP6V0A1, ATF2, DDX5, RPL35A, ADAM9, EIF3E, OBI1, AP2A1, IRF2BP2, TENT2, FOXG1, UQCRFS1, VPS28, UBE4A, SNX3, CBLL1, CD151, LYST, LRRC8D,
TMEM64, CAMKK2, ZBTB10, ATP6V1B2, ADAMTS3, DMTF1, CCNE2, IL1A, CHIC1, ANP32A, SLC25A36, CDK13, SFT2D2, BZW1, NCOA3, ATP11A, GLCCI1, NFAT5, SLC6A6, MIA3, USP15, FLNC, ABHD10, ZBTB38, SEC24A,
CEP350, CCT7, CCNB2, ANKRD12, LCLAT1, ELOVL5, DMXL2, RHEBL1, HNRNPAB, MAP3K2, VDAC1, PURA, RAB2A, CHD7, CNOT1, SYPL1, ZRANB2, STEAP1, PITX1, DDX17, CACHD1, EOGT, NDUFS5, SPAG9, MIER3,
CHMP2B, RBM27, ASH1L, DDAH1, MAT2A, PIP4K2A, TULP4, SLITRK5, GSKIP, PIK3CA, BMP2K, CLOCK, FBXO28, ARID1A, GALNT1, TBL1XR1, ADAM10, GJA1, NR3C1, HIGD2A, VAT1, MCM3AP, B4GALT6, FAM217B, IKZF2,
POLR1A, SETD5, MAPK8, APP, GIGYF1, PLAGL2, ZMYM2, GPCPD1, USP34, TANK, HIC2, SPCS3, CHD9, TNFSF9, MFHAS1, SEC31A, ALG9, SLC35B4, ACVR1, RNF44, TXNDC5, POC1B-GALNT4, RAB7A, PDS5B, KMT2C,
JUNB, SLC35D1, PTGFRN, UHMK1, STXBP5, UBE3C, TXLNG, NAP1L1, SMARCD2, TMED2, RNF11, FAM120A, H2BC9, UBN2, CUL5, EDC3, MEF2D, AKAP11, ZBTB11, PAPOLA, ARF3, CCDC47, EEIG2, PAWR, TAOK1,
CMIP, MYO5A, SAMD4B, SOS1, BCCIP, RAD23B, RBFOX2, MTMR12, NUP188, LAMA3, HACD3, TNIP1, MSL2, FBXO45, PAFAH1B1, CD99, PKIA, TWF1, CHRM3, HS3ST1, PSMB1, STAU1, PTPA, MAFG, SLC7A6,
OTUD6B, PRKACB, RNF139, PER2, CAND1, KARS1, CNOT6, SLC4A7, GRHL1, LIN7C, PJA2, USP22, NACC2, MTCL2, SERPINB9, HUWE1, RBM15, INSIG1, IL21R, ZFX, FASN, PPP1CC, TBC1D1

Targets supported by HITS-CLIP, PAR-CLIP, qCLASH (20):
CAPZA1 CFL2 CLTC DDIT4 ERLIN1 ETF1 FZD3 HNRNPD HNRNPLL IRS2 PSMD7 RAPGEF2 SERPINE1 SNTB2 SPEN SRSF7 UGCG YOD1 ZCCHC14 ZSCAN29

Targets supported by HITS-CLIP, qCLASH (23):
LRRK1 SLC38A2 CARNMT1 PLA2G12A PANK3 SMC1A MLLT6 RNF122 CSNK1A1 TNFRSF10B RCOR3 INTS2 BLTP3A LDLR CRIM1 TNPO3 RHOB ADSL VEZT SOCS3 INSR ABCC3 TMEM167B

Targets supported by Luciferase Reporter Assay, PAR-CLIP (1):
- SNAI1 (snail family transcriptional repressor 1)

Targets supported by PAR-CLIP (704):
FBXO9, NARS2, RREB1, CD226, MKI67, HMBS, VCP, GPD2, IFNGR2, SBF2, CDCA7, GFPT2, HERPUD1, B4GALT5, HOXA1, MCM7, RACK1, TMBIM6, YY1, SLC25A11, CD83, KDM5C, USP21, CKAP2, XPO7,
AOC2, ZNF121, CDK6, TMEM184C, MTHFD2, FLOT2, ZNF316, SLMAP, SLC34A1, DVL3, RTN4, TCERG1, C6orf89, KPNA5, NRBF2, DARS1, PTPRF, INPP5D, CEBPB, PLEC, EZH1, IRF4, MMS22L, NR4A2, CDK1,
ADAM22, EFNA5, SP1, TMEM33, TRIM71, DOCK6, AKIRIN1, CEP135, CD46, CLDN12, ZNF680, KLHL8, CEP192, NECTIN1, SLC37A3, SRCAP, PRKAB1, MTBP, RASGRP3, METAP1, VPS4A, MTMR9, H2AC13, GRINA, SORL1,
ZNF420, EFNA3, RAB11A, CCDC43, CDCA7L, MRPS35, CWC25, SENP3, NCOA6, DYNC1H1, GDE1, CREBZF, SLCO4C1, STMN1, C1QL1, NEDD1, CEP128, MPHOSPH9, KHDRBS1, CHD8, NAALADL2, TPP1, XBP1, GET3, DNAJC3,
TECPR1, PAF1, FSTL5, HSPG2, OTUD4, PDK3, SLC20A1, SON, PTGES2, RBM28, RIPOR1, ERRFI1, NT5C2, TBC1D10B, TP53BP1, SPTBN1, ATL2, YRDC, NSD1, GPX4, EIF2AK1, RAB38, MVK, FOXB1, ZBTB17,
EEF2, EIF1AX, MEGF8, ATP6V0A2, ZNF207, FAF2, VOPP1, PRRC2C, ABHD13, ACVR1B, OSMR, COPS7B, KLF13, MIB1, TANC2, SMCR8, SLC39A6, ZNF518A, LOC128125816, ZNF830, RAB21, EP300, CDK17, PARP6, MARF1,
SSR1, SLC39A10, ACTG1, TMEM154, NDEL1, ALX1, WDR82, AHNAK, ATP2A2, TOR1B, SIN3A, NFX1, SSRP1, BCL7A, PLXNC1, ARF1, IFFO2, XYLT1, UBR4, ACAP1, MRAS, PITPNB, GLUL, ATP5MC2, NDUFS2,
SS18L1, SMC3, THRA, SCAP, CLP1, ADRB2, E2F7, ETS1, CCHCR1, KIF18B, ATF7, ATP5MJ, ENO1, STAT2, HNRNPF, ZKSCAN1, PRAG1, MT-CYB, CCNK, SLC25A44, PAFAH1B2, PAN2, PTPN9, COX4I1, CAP1,
C1orf198, BTBD3, SIRT1, CCDC186, BUB1B, TET3, PDE12, EPHA2, YIPF5, GNL1, SLC7A5, RNF213, KDM6B, CNOT7, NQO2, IL17RA, HNRNPUL1, GANC, XPO4, TEAD3, CDH7, VASH1, ITPR3, HNRNPU, MLF2,
MYLIP, TSEN54, DOT1L, POLR1F, SLC27A3, NID2, DUSP4, NUP155, TMEM245, GTF2E2, ZNF367, CCNT1, SNTB1, INKA2, MINK1, PURB, ECHS1, NPLOC4, TUBB2B, MAP3K5, SARS1, KBTBD6, POLQ, TRIM8, NARS1,
ARLN, EEF1D, IER2, AP5Z1, TSPAN3, CAMK2D, JMJD1C, SMPD4, SSB, SH3PXD2B, ANXA11, PHF19, RETREG3, ARL15, MROH2A, LRRFIP2, MEX3C, CRK, MTRNR2L10, ZNF143, TRIM47, ZNF451, MRPL18, CCSER2, ZNF875,
MLEC, SERP1, INPP5F, CMTM3, TXNDC12, GATC, TMOD3, EIF4A3, STRN4, PLCG1, FEM1C, UBE2D3, FYCO1, HAPSTR1, UBE2E1, COPRS, FTO, FHIP2A, PRPF19, FXR1, COX10, MYDGF, MPRIP, KMT2E, CYB5B,
ZNF740, CFL1, SYMPK, STK35, STMP1, TMBIM1, CTDSP1, CLN3, RICTOR, GUCD1, PARD6B, SLC39A14, MESD, DNAH3, ITGB1, AHR, NCOA5, NEU1, KLF8, PTBP1, PRKAA2, COG6, HK1, ST3GAL1, GNA11,
SEMA6B, TPM4, ZNF664, TBC1D9B, ZNF805, VCF1, ADRB1, DEPDC1, TBC1D24, MAVS, DIPK1A, GABARAPL2, TFR2, SUDS3, RGMB, SLC6A9, G3BP1, KCNK5, TRIM28, CSNK1G3, KREMEN1, H3-3B, DHCR7, RBM5, TRIB3,
SMARCB1, SNRPF, HNRNPH1, CCM2, ATXN1L, RALY, CUL4B, DCBLD2, SNRK, TENT4B, EXOSC10, C5orf15, CECR2, GAS6, RRM2B, TNS4, PEX13, TNFRSF1A, ZMAT3, HMGB3, SPRED2, SELENON, MDM2, PSMB5, REEP4,
IGF2BP2, TIMM8A, DYNLT1, RGP1, FRMD6, BTG2, CDC42EP3, RUNX3, PSME4, CHST2, NFXL1, DOCK8, MAGOH, SRSF6, C2CD2, MYL12A, GCLC, SWAP70, PCDH10, PDIA6, PSMD4, SUCO, ADK, KLHL36, RPL18,
ENSG00000260272, GFM1, COPS7A, SLFN5, PSMB2, FANCL, THOC5, LARP1, SAAL1, RNF6, PPM1A, DIPK2A, PRDX4, TRIM44, CDADC1, ADPRHL1, CPT1A, PHF10, CSDE1, PARP11, ACAT1, MPDU1, ANAPC7, MARCHF8, RPRD2,
RANBP2, ATXN2L, ZBTB39, TRIM62, WBP11, ZNF431, GRK6, BAG4, VPS54, CHST3, SCARB1, PEDS1, USP54, DNAJB4, CAPRIN2, RPL19, UST, ERBIN, CZIB, NRDC, C6orf136, PODXL, GOLGA4, PPRC1, RYBP,
AGRN, GNPDA1, MED28, PCF11, USP7, KCMF1, TFRC, BMI1, FOXA1, YWHAB, ADAM19, NDFIP2, RCE1, IGF2R, MRPL10, PHACTR4, WEE1, RAB14, CWC22, SLC12A6, PREP, ENSG00000198211, CDYL2, SLC17A5, GNA13,
PXN, MAL2, KIF2C, TSC22D4, CPAP, ZNF22, UNC119, OAS2, CIZ1, GSK3A, CIDEC, ATF5, PYGO2, FLNB, CHERP, QRICH1, DDI2, DSN1, MGAT1, ARL4A, HAX1, ZNF383, CREBBP, PELO, TOB2,
PPAN-P2RY11, THAP11, PDP2, CCND2, DYNC2I2, VTI1B, ERMAP, CCT3, VCAN, CHRNA7, ZBED5, KLHL28, SURF4, NFE2L1, CUX1, BRWD1, RBM47, BAG5, CEP85L, OPA1, PKN2, TSLIG3A, RPL8, ENSG00000173867, EIF4G2,
TENT5C, STK39, LIN28B, MRPS21, EGR1, MAPK7, TNRC6A, UNC93B1, SC5D, UTP23, SCYL1, PDXK, SETD1B, B4GALT3, MAPRE1, NCAPG2, ZHX1, RDX, UBE3A, KPNB1, KIAA0040, NFIC, TMPPE, PALM2AKAP2, ZNF416,
PLCD3, HOXA5, ATP5MC1, XIAP, DYNLL2, TRERF1, SEH1L, PRKAA1, STAT3, EEA1, ANKRD11, RUVBL1, HSP90B1, HNRNPA0, MOB1A, FKBP4, SEMA3A, ATG5, DDX3X, MSL1, UNC13A, NFE2L2, PRKAR1A, RAF1, SCAF8,
SPPL3, MYOF, CLSTN1, VPS37B, PRELID3B, MKRN3, MRPL42, JAK1, MZB1, WHAMM, FAM219B, OPTN, PPP3R1, EXOC7, TBCE, AKAP17A, MTR, GON4L, EMSY, TOPORS, MRPL19, AK2, NFIB, TOPBP1, GAREM1,
TLE5, KDM4A, CNOT4, FLNA, CHST15, TLR1, TRIAP1, ACOX1, DCAF10, FIRRM, CEP63, RPS27AP5, TP53INP1, TRIP13, SLC16A3, RTL8C, ASPH, UBXN2B, CRAMP1, CCT2, DCAF7, ITGB4, DCUN1D2, RRM2, ANKRD46,
WIPF1, SOCS7, NCAPG, RFX1, BCLAF1, UBE2N, SGCZ, ADCY1, NUMA1, ZNF503, BLOC1S6, PIK3CD, RPTOR, CRY1, OAT, EXOSC3, CAPZA2, CAMTA2, PLAG1, PRRC2A, ZNF678, NBN, ERO1A, CLDND1, HEATR1,
MTUS1, PKNOX1, MROH1, IRAK1, E2F4, CHPF, ATOSA, ZNF770, ARHGEF2, SNIP1, CXCL5, HERC6, CCR5, CTDNEP1, KBTBD2, TMEM41A, SYVN1, DCBLD1, CLMN, THRAP3, RUNX2, PPP2R1B, ENDOD1, TOR1AIP2, VPS13D,
LAMP2, FBXO34, ZNF562, SACK1H, FBXO3, CNOT2, RAB11FIP1, ETV5, MYL12B, RPRD1A, ELP2, ANAPC5, RAP2B, PIP5K1A, VPS13C, EIF3L, CSNK2A2, NOL7, AKT1, PRKAR2A, DDR1, CHMP1B, NUP58, MSH2, SNX25,
RTN4R, STAG2, HSPA5, JPT1

Targets supported by PAR-CLIP, qCLASH (13):
HNRNPDL, MT-CO1, NUDT21, MYC, TOMM20, SCD, UBE2Q1, HSPA8, FUS, DST, DDOST, NAA50, KMT2D

Targets supported by qCLASH (76):
- ACTN4 (actinin alpha 4)
- STRAP (serine/threonine kinase receptor associated protein)
- TNRC18 (trinucleotide repeat containing 18)
- TOP2B (DNA topoisomerase II beta)
- ARL6IP1 (ARL6 interacting reticulophagy regulator 1)
- DYRK2 (dual specificity tyrosine phosphorylation regulated kinase 2)
- HIC1 (HIC ZBTB transcriptional repressor 1)
- RPS6 (ribosomal protein S6)
- MRFAP1 (Morf4 family associated protein 1)
- LEPROT (leptin receptor overlapping transcript)
- SSH1 (slingshot protein phosphatase 1)
- PPP1R15B (protein phosphatase 1 regulatory subunit 15B)
- H4C3 (H4 clustered histone 3)
- TMED9 (transmembrane p24 trafficking protein 9)
- KLC2 (kinesin light chain 2)
- IPO7 (importin 7)
- CNN2 (calponin 2)
- XRCC5 (X-ray repair cross complementing 5)
- ANP32B (acidic nuclear phosphoprotein 32 family member B)
- PAICS (phosphoribosylaminoimidazole carboxylase and phosphoribosylaminoimidazolesuccinocarboxamide synthase)
- EIF2S2 (eukaryotic translation initiation factor 2 subunit beta)
- TUBA1B (tubulin alpha 1b)
- KITLG (KIT ligand)
- MLLT1 (MLLT1 super elongation complex subunit)
- PREB (prolactin regulatory element binding)
- SELENOS (selenoprotein S)
- KLF6 (KLF transcription factor 6)
- BTF3 (basic transcription factor 3)
- RPS28 (ribosomal protein S28)
- CDCP1 (CUB domain containing protein 1)
- LIPH (lipase H)
- GFPT1 (glutamine--fructose-6-phosphate transaminase 1)
- PPME1 (protein phosphatase methylesterase 1)
- ATP6AP1 (ATPase H+ transporting accessory protein 1)
- EXOSC6 (exosome component 6)
- CEP170B (centrosomal protein 170B)
- PGAM1 (phosphoglycerate mutase 1)
- UBE2R2 (ubiquitin conjugating enzyme E2 R2)
- ALDH9A1 (aldehyde dehydrogenase 9 family member A1)
- MCM3 (minichromosome maintenance complex component 3)
- EIF3A (eukaryotic translation initiation factor 3 subunit A)
- HECTD4 (HECT domain E3 ubiquitin protein ligase 4)
- EIF4G1 (eukaryotic translation initiation factor 4 gamma 1)
- ATP5MC3 (ATP synthase membrane subunit c locus 3)
- EREG (epiregulin)
- PPP6C (protein phosphatase 6 catalytic subunit)
- GPATCH3 (G-patch domain containing 3)
- DKK3 (dickkopf Wnt signaling pathway inhibitor 3)
- PRDX6 (peroxiredoxin 6)
- ZFP91 (ZFP91 zinc finger protein, atypical E3 ubiquitin ligase)
- XRN2 (5'-3' exoribonuclease 2)
- MT-ND4 (mitochondrially encoded NADH dehydrogenase 4)
- DUSP1 (dual specificity phosphatase 1)
- CHD3 (chromodomain helicase DNA binding protein 3)
- CBX2 (chromobox 2)
- MT-ND6 (mitochondrially encoded NADH dehydrogenase 6)
- AP2S1 (adaptor related protein complex 2 subunit sigma 1)
- DOK7 (docking protein 7)
- CENPP (centromere protein P)
- ATXN7L3B (ataxin 7 like 3B)
- HLA-C (major histocompatibility complex, class I, C)
- CMTM6 (CKLF like MARVEL transmembrane domain containing 6)
- PSMD2 (proteasome 26S subunit ubiquitin receptor, non-ATPase 2)
- PRMT2 (protein arginine methyltransferase 2)
- EEF1G (eukaryotic translation elongation factor 1 gamma)
- SEC14L2 (SEC14 like lipid binding 2)
- ACAT2 (acetyl-CoA acetyltransferase 2)
- PTCH2 (patched 2)
- PTBP3 (polypyrimidine tract binding protein 3)
- H4C8 (H4 clustered histone 8)
- MT-ATP6 (mitochondrially encoded ATP synthase 6)
- BBC3 (BCL2 binding component 3)
- E2F2 (E2F transcription factor 2)
- CPSF3 (cleavage and polyadenylation specific factor 3)
- IFNGR1 (interferon gamma receptor 1)
- LSM4 (LSM4 homolog, U6 small nuclear RNA and mRNA degradation associated)
